SUIT2
Homo sapiens, Harmonizome dataset DepMap CRISPR Gene Dependency

Link: https://depmap.org/portal/cell_line/ACH-000652
Set type: cell line
Association: gene-cell line associations by sensitivity of cell line to gene knockdown
Measurement: relative cell proliferation

Genes (629):
PATE1, VNN1, IL17RB, SEPTIN6, GAL3ST2, ZNF250, SYCP3, LGALS7, MAGEB6, FOXL2, CA4, CORO2B, EDNRB, NTPCR, FLNA, OR52A5, GATA6, BIRC7, SIPA1L2, LMO4, MYO10, NFAT5, ZNF35, PATE2, CAPN14,
OR10A7, RHBDD1, GP1BA, MARCHF10, PCDHGB3, C18orf32, C9orf152, ZKSCAN1, HNF4A, STIMATE, PRLH, DOK7, MLH1, TAAR2, CCDC15, TRAF3IP2, FZD5, FCRL1, TAAR8, NAA60, MT1H, MDGA1, NUAK1, AFAP1L2, SMPD1,
OR51B6, MGAT4B, DOCK8, SLC33A2, TANC2, GIN1, HSPB6, NR5A2, PAG1, FOXD2, RHOU, CALML4, MED13, CDCA4, OR10G8, YY2, CAMTA1, PTGES, FZD2, RAB19, KCNJ1, ADI1, KIF19, ZNF821, SERPINA12,
MLIP, SH3BP4, CAPN9, SLFN5, GRINA, LDB2, IDH3G, OR2L2, TLCD5, SLCO5A1, PKIA, OLIG3, PLIN3, C1orf35, COL11A2, MRC2, RS1, ESAM, BTNL8, TTC39A, WNT5A, CNGB3, EBAG9, VIT, SHARPIN,
ACTA1, OVOL1, ARVCF, HPCA, DBN1, SEPTIN9, STK3, ANKRD13C, PCDHAC2, PCSK2, FBN1, FOXB1, DNAJB8, GJB5, PELI3, ENDOU, CTSF, BRICD5, MESD, RBM47, HEY2, ZNF662, OR10R2, SORCS3, AREL1,
B4GALNT3, KLHL1, FBLN1, ANKMY1, KCNJ5, BLOC1S2, ARSA, LRRC38, ZNF251, TTC8, WIZ, RFLNA, GAGE12H, SPOCK1, MSANTD2, DNAH9, P2RX6, ROCK1, TMCC3, KIFC1, USP32, ALPG, SMAD6, NXPE4, PDCD1,
MEGF11, CFAP410, NECTIN1, PLA2G4D, TNFAIP2, USP22, SMAD3, CYP2E1, DRD5, DIO3, LRRC49, KYAT1, ABCG4, DOCK5, MOGAT2, KCNK1, EEF1D, NME7, VSIG1, ADH7, TSBP1, TEKT1, RBP1, ALOX12B, FBLN2,
SORCS2, SPIN1, CTBS, SERPINB5, MROH2B, FSCN1, DOCK9, CEL, FOXH1, CRTAM, HSPA13, ABHD16B, DKK2, FAM180A, TRAF3, LEFTY2, DNHD1, SERPINA10, CHST9, CABP4, BSN, THRSP, DPYSL4, B3GALT1, GPX7,
TCF21, ZNF831, NPPC, CELA1, WNT10A, VSTM5, TNFRSF18, NEU2, CD93, ZNF135, CRYGN, ZDHHC24, SLC16A6, TP73, ABCB8, SLC4A8, GPM6B, MTMR3, GDF6, NAPRT, TMEM233, CYP27A1, FBXO43, PDIA6, INAVA,
MSL2, MAFF, IKZF5, STUM, OR52M1, MUTYH, ITGB7, TREML1, DBH, ZNF836, ICMT, MTUS1, IGF2BP3, OR56B1, SIVA1, GALC, ACTR3C, ERMAP, SLC22A14, DPEP2, TIMP2, DPF1, CRHR1, BCL7A, IP6K3,
RTL10, TNFSF13B, ZNF322, ABCB10, GLTP, LURAP1, MYEOV, AHCYL2, SUFU, RTP1, CRHR2, ZKSCAN8, TACSTD2, BLOC1S4, SPNS1, GPAA1, ANKRD37, IL1A, ADAMTS16, WNT7A, CSRNP3, RAPGEF4, HNF1B, LYST, ZNF140,
TPP2, GRIN2C, TAGLN2, CPA1, RGS8, DHX40, KIF9, TMED8, PSEN2, NOS3, ADRA1B, CDC42EP2, PELI2, SLC39A11, OR51M1, TMEM80, PVALB, STAC, PDIA3, CAMSAP1, ZNF141, TMEM39A, ZNF490, TACO1, PHLDB1,
ELK3, CUZD1, RNFT1, TCF7L2, NPBWR2, SPOPL, PIGT, SLC2A4RG, ADGRA1, IGF2, ZNF576, MESP2, TMEM101, ATP2A3, RENBP, TNFRSF6B, DDI1, SLC2A3, PRDM12, PLCD1, MTMR2, MYO1C, GNAI2, GNPTG, PRKAR2A,
WLS, PANK4, C11orf86, PIANP, RBM6, ZFP69B, KPNA4, MUSK, WHR1, MAMLD1, CIB2, ELFN1, PCED1B, ANKRD29, TSSC4, ACAD8, OSBPL2, EXOC2, ARMC8, CRYAB, FERD3L, ZNF98, ZBTB7C, WNT7B, LRP5,
TNFSF12, MROH1, PTH2, ZDHHC8, SNX7, SNCB, BORCS5, CALR3, GATA4, CDPF1, RPE65, AP3B2, NHERF4, IQCH, GAA, TCEA2, MAML2, BARX1, MLN, NKAIN4, GSDME, STT3A, SCAMP5, F9, ARHGAP31,
ZBTB6, OR5B17, FPR2, DIPK1A, NSMF, MYMK, DHCR7, CPN1, ETNPPL, BTBD7, SMARCD2, PHF20L1, AGAP1, CASQ1, FOXP4, LRSAM1, IPO5, SARDH, IRAK1, ACADS, IQCB1, MRGPRG, OR8A1, ADCYAP1, TMOD3,
CACNA1D, SHBG, PTK7, SLITRK2, HLA-DOA, CYP19A1, VASP, GID8, ENTPD7, GASK1A, SBF2, CYP11B2, VIPAS39, PNMA3, PLPP7, ARMC2, SCN10A, OR2T4, OR6C6, CSMD2, KCNK5, OR2T2, WNT3A, EML5, DHX35,
FAP, CNIH4, KCTD21, CYP2U1, LIMD2, APOF, NRARP, KIRREL3, MICA, PDE6B, HEATR4, C6orf15, SAMD10, GJA4, NAT9, PODNL1, SPANXN3, NUDCD1, DNAJC6, METTL23, OXNAD1, EMSY, CEP170, TSNAX, SMPDL3B,
METTL13, ZDHHC4, STRADA, NAT2, BAIAP3, RAB17, TCIRG1, ACACB, TARBP1, MYBPHL, C8orf82, GSTP1, KRTAP10-1, PTCH2, BNC1, LEMD2, C1orf226, IGF1R, TMEM147, H2BC26, ABHD3, MTCH1, MT1G, SMIM3, CACNA2D1,
OR7D4, ARHGEF16, KCTD12, TYW2, FOXL2NB, GOLGA6B, EDN3, CDKN1C, PCYT1B, USP30, WNK3, BLTP3A, CCDC17, POPDC3, NRIP3, RCE1, PCDHGA8, POLL, CNIH3, GLIPR2, DNM1, P4HB, PCGF6, ATXN7L3, SHOC2,
YPEL1, ZKSCAN4, UBE2J2, GSKIP, PRTG, CRIP2, RTL1, TMEM214, OR1L3, KPLCE, LAGE3, CAMKK2, MTMR4, ITIH1, TOGARAM2, SHROOM3, KCND2, RANBP10, FASTK, KRTAP4-3, GREM2, PROZ, TBXAS1, NEU4, ZNF205,
RDH16, IL20RB, NPHP4, KRTAP24-1, FTHL17, ARHGEF5, TFEB, PYCR3, PLAGL1, FGD4, SLC39A8, NINJ2, CAST, PLPP4, CDH19, SETD3, CTAGE9, AMPD3, PLXNB2, THAP3, FLNB, CCDC82, HPGDS, NISCH, KRTAP9-6,
ATF6B, CAPN13, LAMC3, DTWD2, DENND2A, MYT1, BTD, CTNNB1, C22orf39, DPP9, RAB13, CCDC87, BEND2, MAEA, EPHX2, HSD11B2, GIGYF1, WNT9A, SPRYD3, BBS1, FRZB, AKR1C4, C5orf24, RNF44, TNK1,
NKX2-5, DCT, GLYCTK, FADS1, DGCR2, NRP2, AK7, CCND3, SEPTIN5, UGP2, TSSK2, USP26, TTC13, PLGRKT, FASN, ADGRL3, CHRNB1, HSPB7, SSH2, ISOC2, GSC, PCDH12, SCUBE3, COL5A1, ZNF106,
CUBN, APBB3, HIP1R, KIAA0513, TMEM209, OTUD7A, IER3, AZIN1, PLPPR2, DDHD1, FBXL6, CSRP3, PLEKHA7, LRGUK, AP1S2, PKDCC, SNAP47, HDDC2, ARMCX3, ENOSF1, SDC3, LRRN2, MAP3K21, FYN, ZNF777,
RBM34, SEPTIN8, ID2, NTF3
